lactate:proton symporter activity (GO:0015650)
Homo sapiens, miEAA, GO Annotations indirect mature

microRNAs (158):
hsa-miR-1202, hsa-miR-1226-5p, hsa-miR-124-3p, hsa-miR-1267, hsa-miR-128-3p, hsa-miR-129-5p, hsa-miR-1343-3p, hsa-miR-149-3p, hsa-miR-16-5p, hsa-miR-188-5p, hsa-miR-190a-3p, hsa-miR-1914-3p, hsa-miR-1972, hsa-miR-2115-5p, hsa-miR-216a-3p, hsa-miR-23b-3p, hsa-miR-27a-3p, hsa-miR-27b-3p, hsa-miR-29a-3p, hsa-miR-29b-3p, hsa-miR-29c-3p, hsa-miR-302a-5p, hsa-miR-302c-5p, hsa-miR-3074-5p, hsa-miR-30a-3p,
hsa-miR-30d-3p, hsa-miR-30e-3p, hsa-miR-3117-5p, hsa-miR-3135a, hsa-miR-3148, hsa-miR-3194-3p, hsa-miR-320a-3p, hsa-miR-33a-3p, hsa-miR-33a-5p, hsa-miR-33b-5p, hsa-miR-3529-5p, hsa-miR-3616-3p, hsa-miR-3663-3p, hsa-miR-367-5p, hsa-miR-3672, hsa-miR-3677-5p, hsa-miR-3680-3p, hsa-miR-3681-3p, hsa-miR-3714, hsa-miR-374a-5p, hsa-miR-374b-5p, hsa-miR-376a-2-5p, hsa-miR-376a-3p, hsa-miR-376a-5p, hsa-miR-377-5p,
hsa-miR-379-5p, hsa-miR-380-5p, hsa-miR-3910, hsa-miR-3936, hsa-miR-3942-3p, hsa-miR-3972, hsa-miR-3978, hsa-miR-425-5p, hsa-miR-4274, hsa-miR-4294, hsa-miR-4307, hsa-miR-431-5p, hsa-miR-4324, hsa-miR-4423-5p, hsa-miR-4438, hsa-miR-4451, hsa-miR-4503, hsa-miR-4519, hsa-miR-4650-3p, hsa-miR-4710, hsa-miR-4719, hsa-miR-4721, hsa-miR-4722-3p, hsa-miR-4728-5p, hsa-miR-4733-5p,
hsa-miR-4740-3p, hsa-miR-4755-3p, hsa-miR-484, hsa-miR-488-3p, hsa-miR-5002-5p, hsa-miR-5003-3p, hsa-miR-5006-5p, hsa-miR-5011-5p, hsa-miR-506-3p, hsa-miR-506-5p, hsa-miR-5100, hsa-miR-513a-5p, hsa-miR-516a-3p, hsa-miR-516b-3p, hsa-miR-5194, hsa-miR-548a-3p, hsa-miR-548ae-3p, hsa-miR-548ah-3p, hsa-miR-548aj-3p, hsa-miR-548am-3p, hsa-miR-548aq-3p, hsa-miR-548ar-3p, hsa-miR-548az-3p, hsa-miR-548e-3p, hsa-miR-548f-3p,
hsa-miR-548j-3p, hsa-miR-548m, hsa-miR-548x-3p, hsa-miR-552-5p, hsa-miR-5582-3p, hsa-miR-5582-5p, hsa-miR-563, hsa-miR-5681a, hsa-miR-5691, hsa-miR-5693, hsa-miR-576-5p, hsa-miR-605-5p, hsa-miR-6074, hsa-miR-6086, hsa-miR-6124, hsa-miR-615-3p, hsa-miR-6501-5p, hsa-miR-6504-3p, hsa-miR-655-5p, hsa-miR-656-3p, hsa-miR-6727-3p, hsa-miR-6730-5p, hsa-miR-6738-5p, hsa-miR-6742-3p, hsa-miR-6747-3p,
hsa-miR-6761-5p, hsa-miR-6783-3p, hsa-miR-6783-5p, hsa-miR-6785-5p, hsa-miR-6792-5p, hsa-miR-6804-5p, hsa-miR-6805-3p, hsa-miR-6814-5p, hsa-miR-6815-3p, hsa-miR-6824-5p, hsa-miR-6825-5p, hsa-miR-6852-5p, hsa-miR-6864-3p, hsa-miR-6866-3p, hsa-miR-6883-5p, hsa-miR-6886-5p, hsa-miR-7109-3p, hsa-miR-7151-3p, hsa-miR-7154-5p, hsa-miR-7160-3p, hsa-miR-7162-3p, hsa-miR-7162-5p, hsa-miR-744-3p, hsa-miR-7850-5p, hsa-miR-8055,
hsa-miR-8060, hsa-miR-873-3p, hsa-miR-890, hsa-miR-892c-5p, hsa-miR-924, hsa-miR-936, hsa-miR-939-3p, hsa-miR-98-5p
